ZFP92 (ZFP92 zinc finger protein)
Homo sapiens, ChEA3 tissue library, skin

Content: genes co-expressed with the factor in samples of this tissue

Co-expressed genes (300):
ZNF92P1Y RP3-378P9.1 MSANTD2P1 RP11-218C23.1 CTC-559E9.2 AC005077.5 SMARCE1P6 RP11-579D7.8 RP11-252I13.1 TCEA1P1 ZNF534 AC021021.1 AC138517.5 RP11-460I13.6 KCNE2 BIRC8 MED28P8 CCDC68 RP11-34E5.4 ISCA2P1 RP4-597J3.1 EIF1P2 RP11-33E24.3 OR7E158P RNF5P1
HNRNPA3P1 CTD-2037K23.1 RGS7 RP11-161H23.10 RP11-214O14.1 RP11-129O7.2 RP11-428J1.2 RP11-730A19.9 KRT18P42 RHEBP3 ULBP3 NANOS3 RP11-537H15.4 RP11-565P22.6 CHCHD2P2 PDE4DIPP1 KCNIP4 AC005740.4 RP11-347C18.1 RPL19P1 CTA-253N17.1 RP11-1J11.1 RBMXP1 RP11-495P10.9 ADH5P2
RPS12P27 OVCH1 CFL1P5 TUBB8P5 RP11-404O13.4 ZNF625-ZNF20 RPL37AP8 HMGN2P11 POFUT3 FAM47E-STBD1 RP11-54F2.1 CTD-3199J23.6 NUDT9 GS1-124K5.10 RPL23AP97 RP11-18B16.1 HSD17B7 ATF4P4 MICD FCF1P5 CFAP119 RP5-1119A7.11 AC008155.2 DDX3P1 CTD-2566J3.2
RP11-615J4.4 HMGCL SEMA6D RP11-328C8.2 CTB-162E12.1 TIMM8AP1 DAQB-331I12.15 RP11-2G17.1 TIMM10B RPL23AP19 RP11-205M3.1 RP11-863K10.4 PPIAL4F HNRNPA1P58 RPL12P43 RPS4XP13 RPS2P4 RPLP0P7 AC098828.3 SUMO2P3 RPL12P29 CTC-559E9.13 RP11-318A15.7 RP1-144F13.4 RP11-266E8.2
RP11-215D10.1 DHRS7 EPB42 RP11-363I22.3 PABPC1P3 RPS12P21 GK2 RP11-84O12.2 RPL17P33 RPL23AP43 ZNF343 EIF4A2P3 ATP5MGP4 RP11-553N16.1 SHLD3 AC005682.6 BNIP1 RP11-76N22.1 RP11-447L10.1 RAB33A HNRNPA1P6 STON1 RPL23AP22 RP11-123J14.1 RP11-644F5.15
NME2P1 RABIF IDH1 RP11-159H22.1 CDNF RFX2 CALCOCO2 SNCAIP CTSLP4 DNAJC16 RP11-10G15.4 DMRTC2 P2RX4 RPL29P2 TNFRSF10C RP11-815J4.6 RP1-152L7.9 FKBPL GTF2E2 LL0XNC01-221F2.2 RP11-972K6.1 RPL3P7 C1GALT1C1 EIF2B2 GRK7
DSCAM UBE2V1P9 PLCD1 RPL35P2 SQOR AKIP1 PRDX5 RPSAP29 AC007325.1 YAE1 TMEM187 RPL3P9 AC245100.1 RPL12P18 C1orf226 TIMM44 PIP5KL1 RP11-687F6.4 RP11-232L2.1 ST13P21 RPL5P26 RPS3AP22 MED8 RP11-208P4.1 HSP90AB4P
PMM1 RP11-215A19.2 GSTM5P1 RPSAP16 HNRNPA1P1 RP11-459D20.1 RPL7P33 RP5-1118D24.2 UBE2NP1 UBE2V1 RPL3P11 GOLPH3L B3GALNT1P1 CTSL SDCBPP2 PPP1R7 RAD1P1 IFITM4P RHOG ETHE1 ALDOAP2 AC009120.8 AC024082.4 CTB-167G5.3 HES2
RP11-272G22.3 RP11-571F15.3 RETREG3 BOLL UQCRC1 RP11-709P2.1 TRIM26 HNRNPA1P60 ULBP1 RP11-560I19.2 RP3-340B19.5 S100A11P2 CTD-2315A10.2 GAPDHP24 RHBDD2 CTD-3214H19.4 ALAS1 RAET1K RPL15P1 C8orf44-SGK3 RPL7P39 HMOX2 RP11-552J9.6 LITAF SLC25A5P2
CD63 COMMD3-BMI1 GOLGA6L7 AC083873.4 RP11-16F15.2 GSTP1P1 PSMD4P1 PGAM1P4 TVP23C-CDRT4 PLA2G5 FTL AC007679.1 WHR1 TAPBP IDH3G ALG8 NACAP2 RPL31P1 PSMA6P4 RPL23AP44 SLC25A5P9 ACTG1P1 COX10 AL022067.1 RP4-614O4.11
BTF3P12 LGALS14 PEBP1P2 TRIM5 RPL23AP7 RPL3P12 PARP4P2 LYL1 RPS3AP39 CCNB1IP1P3 HSD11B1L PARP3 IGBP1P3 SPACA9 RP11-977G19.10 TIGAR RNASEK CDA RPL17P43 RP11-169K16.8 RP1-72A23.3 ZNF561 RPL3P8 SLC25A37 SWSAP1
RPS24P17 RP11-159H3.1 RP5-878I13.1 RAC2 FTLP5 HNRNPA3P14 CHRNB1 EEF1DP1 CDH15 HOMEZ RPL12P6 RPL31P49 DPPA3 FTLP3 RWDD2B HNRNPCP3 CPNE8 RPL30P4 RP11-534L6.3 S100Z EEF1A1P42 NPFFR2 DPM3 GAPDHP38 GSTP1
